Organism: Mus musculus
Source: miEAA, miRPathDB GO Biological process mature

microRNAs (2):
- mmu-miR-509-5p
- mmu-miR-713

microRNA set: G2/M transition of mitotic cell cycle
